# combined oxidative phosphorylation deficiency 20

Organism: Homo sapiens
Source: Alliance of Genome Resources disease annotations
Evidence codes: IAGP association of genotype and phenotype; IEA electronic annotation

A combined oxidative phosphorylation deficiency that has material basis in homozygous or compound heterozygous mutation in the VARS2 gene on chromosome 6p21.33.

Associated genes (2):
- VARS1 (valyl-tRNA synthetase 1): implicated via orthology, IEA based on VAS1 (Sce)
- VARS2 (valyl-tRNA synthetase 2, mitochondrial): implicated, IAGP | implicated via orthology, IEA based on VAS1 (Sce)

Identifier: DOID:0111478
Synonyms: COMBINED OXIDATIVE PHOSPHORYLATION DEFECT TYPE 20; COXPD20; VARS2-RELATED CONDITION; VARS2-RELATED DISORDERS
Parent terms: is a autosomal recessive disease; is a combined oxidative phosphorylation deficiency
